Organism: Escherichia coli K-12
Source: Gene Ontology annotations
Aspect: molecular function
Evidence codes: IEA electronic annotation; IMP mutant phenotype

Genes annotated directly (2):
- nanC (N-acetylneuraminate outer membrane channel): enables, IMP PMID:15743943
- nanT (N-acetylneuraminate:H(+) symporter): enables, IEA

GO term: sialic acid transmembrane transporter activity
Enables the transfer of sialic acid from one side of a membrane to the other.
Identifier: GO:0015136
Parent terms: is a carbohydrate derivative transmembrane transporter activity
Child terms with annotated genes: sialic acid:proton symporter activity (1)
